# pyrimidine nucleotide biosynthetic process

Organism: Mus musculus
Source: Gene Ontology annotations
Aspect: biological process
Evidence codes: IEA electronic annotation; ISO sequence orthology

The chemical reactions and pathways resulting in the formation of a pyrimidine nucleotide, a compound consisting of nucleoside (a pyrimidine base linked to a deoxyribose or ribose sugar) esterified with a phosphate group at either the 3' or 5'-hydroxyl group of the sugar.

Genes annotated directly (1):
- Slc4a7 (solute carrier family 4, sodium bicarbonate cotransporter, member 7): involved in, ISO

Genes annotated directly: involved in, IEA (4):
Ctps1, Ctps2, Umps, Cmpk1

Further genes annotated to more specific terms (30):
- Nme6 (NME/NM23 nucleoside diphosphate kinase 6)
- Cmpk2 (cytidine/uridine monophosphate kinase 2)
- Uck2 (uridine-cytidine kinase 2)
- Upp2 (uridine phosphorylase 2)
- Nme5 (NME/NM23 family member 5)
- Tyms (thymidylate synthase)
- Dtymk (deoxythymidylate kinase)
- Cad (carbamoyl-phosphate synthetase 2, aspartate transcarbamylase, and dihydroorotase)
- Nme4 (NME/NM23 nucleoside diphosphate kinase 4)
- Nme9 (NME/NM23 family member 9)
- Nme7 (NME/NM23 family member 7)
- Cdadc1 (cytidine and dCMP deaminase domain containing 1)
- Dhodh (dihydroorotate dehydrogenase)
- Shmt1 (serine hydroxymethyltransferase 1 (soluble))
- Ak9 (adenylate kinase 9)
- Cda (cytidine deaminase)
- Nme1 (NME/NM23 nucleoside diphosphate kinase 1)
- Dut (deoxyuridine triphosphatase)
- Dck (deoxycytidine kinase)
- Uprt (uracil phosphoribosyltransferase)
- Upp1 (uridine phosphorylase 1)
- Nme2 (NME/NM23 nucleoside diphosphate kinase 2)
- Tk1 (thymidine kinase 1)
- Uck1 (uridine-cytidine kinase 1)
- Nme3 (NME/NM23 nucleoside diphosphate kinase 3)
- Rrm1 (ribonucleotide reductase M1)
- Tbpl1 (TATA box binding protein-like 1)
- Rrm2 (ribonucleotide reductase M2)
- Dctd (dCMP deaminase)
- Uckl1 (uridine-cytidine kinase 1-like 1)

Identifier: GO:0006221
Synonyms: pyrimidine nucleotide anabolism; pyrimidine nucleotide biosynthesis; pyrimidine nucleotide formation; pyrimidine nucleotide synthesis
Parent terms: is a pyrimidine nucleotide metabolic process; is a nucleotide biosynthetic process; is a pyrimidine-containing compound biosynthetic process
Child terms with annotated genes: pyrimidine ribonucleotide biosynthetic process (23); pyrimidine deoxyribonucleotide biosynthetic process (15); pyrimidine nucleotide salvage (8)
